microRNA set: phosphatidylinositol-34-bisphosphate binding
Species: Homo sapiens
Database: miEAA, miRPathDB GO Molecular function mature

microRNAs (3):
hsa-miR-138-5p, hsa-miR-503-5p, hsa-miR-548o-3p
